Organism: Homo sapiens
Source: Harmonizome dataset CTD Gene-Chemical Interactions
Set type: chemical
Association: gene-chemical associations by manual literature curation
Measurement: association by literature curation

Genes (7):
CASP8 CASP3 RELA BCL2 TNFSF10 PARP1 CFLAR

Set: kahweol acetate
Link: http://ctdbase.org/detail.go?type=chem&acc=C046438
